Mouse 357 Astro
Mus musculus, Enrichr library Allen Brain Atlas 10x scRNA 2021

Set type: marker genes of a cell type
Resource: https://portal.brain-map.org/

Up-regulated or higher (32):
Gm3764 Mt1 Glud1 Ptch1 Cst3 St3gal4 Tmem47 mt-Nd4 mt-Co1 Zbtb20 Malat1 Plpp3 Dbi Cnn3 Prdx6 Sfxn5 Son Prex2 Thrsp Clu mt-Co2 Mt3 mt-Cytb Ptprz1 Mt2
Gpc5 Sox9 mt-Co3 Glul Msi2 Rgs20 mt-Atp6

Down-regulated or lower (651):
1110004F10Rik, 1700030F04Rik, 2900097C17RIK, A230057D06Rik, Aak1, Abhd12, Abr, AC154200.1, Acadl, Aco2, Actg1, Actr2, Adam22, Adcy2, Adgrl1, Adgrl3, Aff4, Ahcyl2, Ahi1, Akap6, Akt3, Aldoa, Ambra1, Anapc11, Ankhd1,
Anks1b, Ap3s1, Apc, Aplp2, App, Arb2a, Arf1, Arf3, Arglu1, Arhgap26, Arhgap32, Arhgef12, Arid1b, Arih1, Arl2bp, Arl3, Arl6ip1, Arl8a, Arl8b, Arpp19, Ash1l, Astn1, Astn2, Asxl2, Asxl3,
Atp1a3, Atp1b1, Atp2a2, Atp2b1, Atp2b2, Atp2c1, Atp5f1b, Atp5f1d, Atp5f1e, Atp5if1, Atp5mc1, Atp5mc3, Atp5mf, Atp5mg, Atp5mj, Atp5pf, Atp6v0b, Atp6v1a, Atp6v1g1, Atp8a1, Atrx, Atxn1, Atxn7l3b, B4galt6, BC005537,
Bex3, Bicd1, Birc6, Bltp1, Bmpr2, Bmyc, Bnip3l, Bpnt2, Bptf, Brk1, Bsg, Btbd9, Cacna1a, Cadm1, Cadps, Calm1, Calm2, Calm3, Calr, Camk2a, Camk2b, Camk2n1, Camta1, Canx, Cap2,
Caprin1, Capza2, Ccdc88a, Ccni, Ccnt2, Cd47, Cdc42, Cdc42bpa, Cdc50a, Cdip1, Cdk12, Celf1, Cfl1, Chchd10, Chchd3, Chmp4b, Chn1, Clasp2, Clip3, Clstn1, Clstn2, Clta, Cltc, Cnbp, Cnot4,
Cnot6, Cntnap2, Coa3, Cops9, Cox14, Cox5b, Cox6a1, Cox6b1, Cox6c, Cox7a2, Cox7a2l, Cox7b, Cox7c, Coxfa4, Cpeb3, Cpsf6, Crebbp, Csde1, Csnk1a1, Ctnna2, Cttnbp2, D8Ertd738e, Ddx17, Ddx3x, Ddx5,
Dhx30, Dlg2, Dmd, Dmxl1, Dnaaf9, Dnajc1, Dnajc5, Dnajc7, Dnmt3a, Dpysl2, Dscaml1, Dst, Dtx3, Dync1i2, Dynll1, Dynll2, Dynlrb1, Eef1g, Eef2, Efhd2, Ehbp1, Ehmt1, Eif1, Eif1b, Eif3f,
Eif4a1, Eif4a2, Eif4g2, Eif4g3, Eif4h, Eif5, Eml5, Enah, Epha5, Epn1, Etnk1, Ewsr1, Exoc4, Exoc6b, Fam168a, Fam171b, Fbxo11, Fgf12, Fgf14, Fis1, Fkbp1a, Fnip1, Frmd4a, Fto, Gabarap,
Gabarapl1, Gabarapl2, Gabbr1, Gatad2b, Gbf1, Gdi2, Gigyf2, Glg1, Gm10036, Gm10076, GM26694, GM26733, Gm43713, Gm9493, Gnao1, Gnaq, Gnas, Gnb1, Golm2, Gpatch8, Gphn, Gpx4, Gria1, Gria2, Grik2,
Grin2a, Grin2b, Grina, Grm5, Gsk3b, Gtf2h5, Gtf2i, H2az1, H3f3b, Hdgf, Heph, Herc1, Higd2a, Hint1, Hivep3, Hmgb1, Hmgn1, Hnrnpa0, Hnrnpa2b1, Hnrnpa3, Hnrnpc, Hnrnpdl, Hnrnpk, Hnrnpr, Hnrnpu,
Hs2st1, Hsbp1, Hsp90ab1, Hspa8, Huwe1, Il1rapl1, Impact, Itfg1, Itm2c, Jund, Kalrn, Kansl1, Kcnd2, Kcnip4, Kcnma1, Kidins220, Kif1a, Kif1b, Kif21a, Kif5b, Kmt2e, Large1, Lcor, Lgi1, Lncpint,
Lnpep, Lrp1, Lrp1b, Lrrc4c, Lrrc7, Lrrtm4, Ltap1, Luc7l2, Luc7l3, Macrod2, Macroh2a1, Magi1, Map1b, Map1lc3a, Map2, Map4, Mapk10, Mapre2, Mapt, Marchf6, Marf1, Mark3, Mat2a, Matr3, Pcm1,
Mbd5, Mbnl2, Mbtd1, Mdga2, Meg3, Mettl23, Mien1, Mif, Mir9-2hg, Mkln1, Mmp16, Mpc1, Pfn2, Mrfap1, Mrpl30, Mrpl33, Mrps21, Psap, Mtcl1, Mtpn, Mycbp2, N4bp2l2, Naa50, Naca, Nap1l5,
Nav2, Nav3, Nbea, Ncam1, Ncdn, Nckap1, Ncoa1, Ncoa2, Ncor1, Drg1, Ndrg3, Ndufa2, Ndufa6, Ndufb10, Ndufc1, Ndufs6, Ndufv3, Nebl, Nedd4, Nedd4l, Nedd8, Negr1, Nf1, Nfat5, Nipbl,
Nisch, Nlrc4, Nol4, Nop10, Npepps, Nptn, Nrcam, Nrg1, Nrg3, Nrxn2, Nrxn3, Nsd1, Nsd3, Nsf, Nucks1, Nudcd3, Nxf1, Oaz1, Oaz2, Ociad1, Ogdh, Ogt, Oip5os1, Olfm1, Opcml,
Orc5, Oxct1, Oxr1, Pafah1b1, Paip2, Pam, Pcbp2, Pcdh10, Pcdh7, Pcmt1, Pcnp, Pde4d, Pea15a, Pebp1, Peg3, Pfdn5, Pgam1, Pgrmc1, Phactr1, Phf20l1, Pi4ka, Pias1, Pja2, Pkia, Pkig,
Pkm, Plcb1, Pnisr, Pnkd, Ppia, Ppig, Ppp1cb, Ppp1r12a, Ppp1r9a, Ppp2r2b, Ppp3ca, Prickle2, Prkacb, Prkar1a, Prkcb, Prkce, Prkn, Prpf40a, Ptges3, Ptk2, Ptms, Ptpn4, Ptprd, Ptprg, Ptprs,
Pum1, Pum2, Purb, R3hdm1, Rab14, Rab2a, Rab6a, Rabep1, Rabgap1l, Rabl6, Rac1, Ralgapa1, Ralgps1, Rapgef2, Rasal2, Rbbp6, Rbfox1, Rbm25, Rbm26, Rbm39, Rbm4b, Rbm6, Rbx1, Reep5, Rere,
Rex1bd, Rfx7, Rims2, Rnf11, Rnf187, Rnf7, Robo2, Rock1, Romo1, Rpl10a, Rpl11, Rpl17, Rpl18, Rpl19, Rpl22l1, Rpl23, Rpl24, Rpl27-ps3, Rpl27a, Rpl28, Rpl29, Rpl3, Rpl32, Rpl34, Rpl35a,
Rpl36, Rpl37, Rpl37a, Rpl38, Rpl39, Rpl4, Rpl5, Rpl6, Rpl7, Rpl8, Rps10, Rps11, Rps15, Rps16, Rps18, Rps18-ps5, Rps20, Rps25, Rps26, Rps27a, Rps3a1, Rps5, Rps6, Rps7, Rpsa,
Rsrc2, Rsrp1, Rtn1, Rtn3, Rtn4, Sbf2, Scamp1, Scaper, Scoc, Sdha, Sec62, Sel1l, Selenof, Selenok, Selenot, Sem1, Serbp1, Serinc1, Setbp1, Setd5, Sgip1, Sh3bgrl3, Sik3, Skp1, Slc16a2,
Slc22a17, Slc25a3, Slc25a4, Slc35f1, Slc38a1, Slc48a1, Slc6a1, Sltm, Smarca2, Smdt1, Smim10l1, Smim7, Snap25, Snca, Snrnp70, Snx3, Sorbs1, Spaca7b, Spag9, Spire1, Spop, Sptbn1, Add1, Srek1, Srgap2,
Srgap3, Srp9, Srpk2, Srrm2, Srsf1, Srsf11, Srsf2, Srsf3, Srsf5, Ssbp2, St13, Stag1, Stmn1, Strbp, Strn3, Stub1, Stx16, Sub1, Sumf1, Sumo1, Sumo2, Swi5, Sybu, Syn2, Syne1,
Synj1, Syt1, Taf1c, Tagln3, Tanc2, Taok1, Tbc1d5, Tbca, Tcaf1, Tecpr2, Tenm2, Thoc2, Thra, Timm13, Tjp1, Tm2d1, Tma7, Tmcc1, Tmed2, Tmem126a, Tmem132b, Tmem234, Tmem256, Tmod2, Tnik,
Tnrc6b, Tnrc6c, Tom1l2, Tomm7, Top1, Tpi1, Tra2a, Tra2b, Trappc6b, Trim2, Trim9, Tsc22d1, Tsn, Tspan3, Ttc14, Ttc3, Ubb, Ube2d3, Ube2k, Ube2r2, Ube3a, Ubl3, Ubl5, Ubn2, Uhrf2,
Uqcr10, Uqcr11, Uqcrb, Uqcrh, Uqcrq, Uri1, Use1, Usp34, Vamp2, Vamp4, Vdac1, Vps13a, Wac, Wbp2, Xiap, Xpr1, Ybx1, Ypel3, Ywhab, Ywhae, Ywhah, Ywhaq, Ywhaz, Zcchc7, Zfr,
Zmynd11
